PIGM (Homo sapiens): relations recorded in curated interaction databases

PIGM interacts with ABCA2 (BioGRID) [PMID 33961781]; ACTA2 (BioGRID) [PMID 33961781]; ADGRG5 (IntAct/BioGRID) [PMID 28514442, 33961781]; ATP13A3 (BioGRID) [PMID 33961781]; AVPR2 (BioGRID) [PMID 33961781]; C5AR1 (BioGRID) [PMID 33961781]; CD3D (BioGRID) [PMID 33961781]; CHEK1 (IntAct/BioGRID) [PMID 21988832]; CHRM4 (IntAct/BioGRID) [PMID 28514442, 33961781]; CMTM5 (BioGRID) [PMID 33961781]; CNDP1 (IntAct/BioGRID) [PMID 26186194, 28514442]; DRD4 (BioGRID) [PMID 33961781]; ELAVL1 (BioGRID) [PMID 19322201]; GABRE (BioGRID) [PMID 26186194]; GGT7 (BioGRID) [PMID 33961781]; HAVCR2 (IntAct/BioGRID) [PMID 28514442]; HTR3C (IntAct/BioGRID) [PMID 26186194, 28514442, 33961781]; KLRC2 (BioGRID) [PMID 33961781]; KLRC3 (BioGRID) [PMID 33961781]; LTB4R2 (IntAct/BioGRID) [PMID 28298427]; OPALIN (BioGRID) [PMID 33961781]; OR4N2 (BioGRID) [PMID 33961781]; PIGX (HPRD) [PMID 15635094]; POMK (IntAct/BioGRID) [PMID 26186194, 28514442, 33961781]; PTH1R (BioGRID) [PMID 26186194].
PIGM interacts with RAMP2 (BioGRID) [PMID 33961781]; RNF123 (BioGRID) [PMID 29676528]; SAAL1 (BioGRID) [PMID 33961781]; SEMA7A (BioGRID) [PMID 33961781]; SLC5A4 (BioGRID) [PMID 33961781]; SPPL2B (BioGRID) [PMID 33961781]; STARD7 (IntAct/BioGRID) [PMID 26186194, 28514442, 33961781]; STOM (BioGRID) [PMID 33961781]; TM2D2 (IntAct/BioGRID) [PMID 28514442, 33961781]; TTYH1 (BioGRID) [PMID 33961781]; UPK1A (IntAct/BioGRID) [PMID 28514442]; YES1 (BioGRID) [PMID 33961781].
PIGM is in a complex with PIGX (IntAct) [PMID 14681455, 29484956, 32156170].